# positive regulation of cartilage development

Organism: Homo sapiens
Source: Gene Ontology annotations
Aspect: biological process
Evidence codes: IDA direct assay; IEA electronic annotation; ISS sequence or structural similarity

Any process that increases the rate, frequency, or extent of cartilage development, the process whose specific outcome is the progression of the cartilage over time, from its formation to the mature structure. Cartilage is a connective tissue dominated by extracellular matrix containing collagen type II and large amounts of proteoglycan, particularly chondroitin sulfate.

Genes annotated directly (10):
- SOX5 (SRY-box transcription factor 5): involved in, IDA PMID:21401405
- ZBTB16 (zinc finger and BTB domain containing 16): involved in, IDA PMID:21547890
- SOX6 (SRY-box transcription factor 6): involved in, IDA PMID:21401405
- BMP2 (bone morphogenetic protein 2): acts upstream of or within, IDA PMID:3201241 | involved in, IEA
- GDF2 (growth differentiation factor 2): involved in, IEA
- BMP4 (bone morphogenetic protein 4): acts upstream of or within, IDA PMID:3201241 | involved in, IEA
- SOX9 (SRY-box transcription factor 9): involved in, IDA PMID:21401405; IDA PMID:29503843
- BMP10 (bone morphogenetic protein 10): involved in, IEA
- MDK (midkine): involved in, ISS; IEA
- BMP1 (bone morphogenetic protein 1): acts upstream of or within, IDA PMID:3201241

Genes annotated directly: involved in, ISS (4):
- SCX (scleraxis bHLH transcription factor)
- TAPT1 (transmembrane anterior posterior transformation 1)
- BMPR2 (bone morphogenetic protein receptor type 2)
- BMPR1B (bone morphogenetic protein receptor type 1B)

Further genes annotated to more specific terms (13):
- ACVRL1 (activin A receptor like type 1)
- BMP6 (bone morphogenetic protein 6)
- GDF5 (growth differentiation factor 5)
- GDF6 (growth differentiation factor 6)
- HOXA11 (homeobox A11)
- LOXL2 (lysyl oxidase like 2)
- PKDCC (protein kinase domain containing, cytoplasmic)
- POR (cytochrome p450 oxidoreductase)
- PRKG2 (protein kinase cGMP-dependent 2)
- PTGER1 (prostaglandin E receptor 1)
- SMAD3 (SMAD family member 3)
- SMAD7 (SMAD family member 7)
- ZNF219 (zinc finger protein 219)

Identifier: GO:0061036
Parent terms: is a positive regulation of developmental process; is a positive regulation of multicellular organismal process; is a regulation of cartilage development
Regulates: positively regulates cartilage development
Child terms with annotated genes: positive regulation of chondrocyte differentiation (18)
